Disease: ovarian dysgenesis 6
Species: Homo sapiens
Database: Rat Genome Database disease ontology annotations
Description: A 46 XX gonadal dysgenesis that has material basis in homozygous mutation in the NUP107 gene on chromosome 12q15.
Identifier: DOID:0080498
Synonyms: ODG6
Parent terms: is a autosomal recessive disease; is a 46 XX gonadal dysgenesis
Evidence codes: IAGP association of genotype and phenotype

Genes annotated directly (1):
- NUP107 (nucleoporin 107): IAGP from ClinVar; IAGP from OMIM; IAGP from ClinVar PMID:25741868; 1 more
